microRNA set: SOS-mediated signalling
Species: Homo sapiens
Database: miEAA, miRPathDB Reactome mature

microRNAs (18):
hsa-let-7a-5p, hsa-miR-105-5p, hsa-miR-126-3p, hsa-miR-143-3p, hsa-miR-145-5p, hsa-miR-152-3p, hsa-miR-181a-5p, hsa-miR-200b-3p, hsa-miR-200c-3p, hsa-miR-27a-3p, hsa-miR-3120-3p, hsa-miR-429, hsa-miR-433-3p, hsa-miR-452-5p, hsa-miR-4632-3p, hsa-miR-543, hsa-miR-663a, hsa-miR-7-5p
